abnormal kidney capillary morphology
Mus musculus, Mouse Genome Informatics, Mammalian Phenotype annotations of single-gene genotypes

any structural anomaly of the small branching blood vessels in the kidney that form a network between the arterioles and venules, where the exchange of water, oxygen, carbon dioxide, and other nutrient and waste chemical substances occurs between the blood and the surrounding tissues

Identifier: MP:0011310
Parent terms: is a abnormal kidney vasculature morphology; is a abnormal capillary morphology
Child terms with annotated genes: abnormal glomerular capillary morphology (46); abnormal peritubular capillary morphology (5)

Genes whose perturbation gives this phenotype (2):
- Cfh (complement component factor h): Cfh<tm1Mbo>/Cfh<tm1Mbo> PMID:12091909
- Plvap (plasmalemma vesicle associated protein): Plvap<tm1.2Rvst>/Plvap<tm1.2Rvst> PMID:23237953

Further genes annotated to more specific terms (45):
Actn4, Col4a1, Col4a3, Nos3, Mpv17, Arhgdia, Traf3ip2, Foxc2, Tcf21, Bcl2, Rrm2b, Ins2, Clu, Mgp, Magi2, Stox1, Nphs2, Itga3, Myo1e, Pdgfrb, Nfe2l2, Wt1, Cd151, Pkhd1, Fbln1,
Vegfa, Fas, Mark2, Clic5, Notch2, urehr1, Apoe, Gdnf, Asb4, Crim1, Apela, Bdkrb2, Pdgfb, Fras1, Lmx1b, Pja2, Col4a5, Bcam, Mocos, Lama5
